Organism: Danio rerio
Source: Gene Ontology annotations
Aspect: biological process
Evidence codes: IBA biological aspect of ancestor; ISS sequence or structural similarity

Genes annotated directly: involved in, IBA (5):
b3gnt2a b3gnt2l b3gnt3.2 b3gnt9 si:dkey-160o24.3

Shown not to apply (1):
- b4gat1 (beta-1,4-glucuronyltransferase 1): involved in, ISS

GO term: poly-N-acetyllactosamine biosynthetic process
The chemical reactions and pathways resulting in the formation of poly-N-acetyllactosamine, a carbohydrate composed of N-acetyllactosamine repeats (Gal-beta-1,4-GlcNAc-beta-1,3)n.
Identifier: GO:0030311
Synonyms: poly-N-acetyllactosamine anabolism; poly-N-acetyllactosamine biosynthesis; poly-N-acetyllactosamine formation; poly-N-acetyllactosamine synthesis
Parent terms: is a aminoglycan biosynthetic process; is a poly-N-acetyllactosamine metabolic process
